Gene set: alpha-iso-cubebenol
Species: Homo sapiens
Database: Harmonizome dataset CTD Gene-Chemical Interactions
Link: http://ctdbase.org/detail.go?type=chem&acc=C571662
Set type: chemical
Association: gene-chemical associations by manual literature curation
Measurement: association by literature curation

Genes (7):
- NQO1 (NAD(P)H quinone dehydrogenase 1)
- MAPK1 (mitogen-activated protein kinase 1)
- HMOX1 (heme oxygenase 1)
- CREB1 (cAMP responsive element binding protein 1)
- NFE2L2 (NFE2 like bZIP transcription factor 2)
- MAPK3 (mitogen-activated protein kinase 3)
- AIFM1 (apoptosis inducing factor mitochondria associated 1)
